hindlimb digit 3 mesenchyme
Mus musculus, Alliance of Genome Resources curated wild-type expression

Identifier: EMAPA:17468
Parent terms: is a hindlimb digit mesenchyme; part of hindlimb digit 3
Child terms with annotated genes: hindlimb digit 3 metatarsus pre-cartilage condensation (2); hindlimb digit 3 phalanx pre-cartilage condensation (3); hindlimb digit 3 phalanx cartilage condensation (2)
Aspect: anatomical structure

Genes expressed here (53):
- Adam12 (ADAM metallopeptidase domain 12): (TS23, RNA in situ) PMID:21267068
- Adamts15 (ADAM metallopeptidase with thrombospondin type 1 motif 15): (TS23, RNA in situ) PMID:21267068
- Angptl1 (angiopoietin-like 1): (TS23, RNA in situ) PMID:21267068
- Asb4 (ankyrin repeat and SOCS box-containing 4): (TS23, RNA in situ) PMID:21267068
- Atosa (atos homolog A): (TS23, RNA in situ) PMID:21267068
- Bnip3 (BCL2/adenovirus E1B interacting protein 3): (TS23, RNA in situ) PMID:21267068
- Ccn2 (cellular communication network factor 2): (TS23, RNA in situ) PMID:21267068
- Cdh2 (cadherin 2): (TS23, RNA in situ) PMID:21267068
- Cngb1 (cyclic nucleotide gated channel beta 1): (TS23, RNA in situ) PMID:21267068
- Cnmd (chondromodulin): (TS23, RNA in situ) PMID:21267068
- Col8a1 (collagen, type VIII, alpha 1): (TS23, RNA in situ) PMID:21267068
- Col9a2 (collagen, type IX, alpha 2): (TS23, RNA in situ) PMID:21267068
- Col9a3 (collagen, type IX, alpha 3): (TS23, RNA in situ) PMID:21267068
- Dkk3 (dickkopf WNT signaling pathway inhibitor 3): (TS23, RNA in situ) PMID:21267068
- Eln (elastin): (TS23, RNA in situ) PMID:21267068
- Foxc1 (forkhead box C1): (TS23, RNA in situ) PMID:21267068
- Foxp4 (forkhead box P4): (TS23, RNA in situ) PMID:21267068
- Gpc1 (glypican 1): (TS23, RNA in situ) PMID:21267068
- Gpc4 (glypican 4): (TS23, RNA in situ) PMID:21267068
- Il16 (interleukin 16): (TS23, RNA in situ) PMID:21267068
- Itga11 (integrin alpha 11): (TS23, RNA in situ) PMID:21267068
- Lurap1l (leucine rich adaptor protein 1-like): (TS23, RNA in situ) PMID:21267068
- Man1a (mannosidase 1, alpha): (TS23, RNA in situ) PMID:21267068
- Meox2 (mesenchyme homeobox 2): (TS23, RNA in situ) PMID:21267068
- Mmp8 (matrix metallopeptidase 8): (TS23, RNA in situ) PMID:21267068
- Mrps18c (mitochondrial ribosomal protein S18C): (TS23, RNA in situ) PMID:21267068
- Nedd9 (neural precursor cell expressed, developmentally down-regulated gene 9): (TS23, RNA in situ) PMID:21267068
- Nrk (Nik related kinase): (TS23, RNA in situ) PMID:21267068
- Ntm (neurotrimin): (TS23, RNA in situ) PMID:21267068
- Pabir2 (PABIR family member 2): (TS23, RNA in situ) PMID:21267068
- Paral1 (PPARG activating RBM14 associated lncRNA 1): (TS23, RNA in situ) PMID:21267068
- Pde8b (phosphodiesterase 8B): (TS23, RNA in situ) PMID:21267068
- Pdk1 (pyruvate dehydrogenase kinase, isoenzyme 1): (TS23, RNA in situ) PMID:21267068
- Podn (podocan): (TS23, RNA in situ) PMID:21267068
- Ppargc1a (peroxisome proliferative activated receptor, gamma, coactivator 1 alpha): (TS23, RNA in situ) PMID:21267068
- Prrx1 (paired related homeobox 1): (TS23, RNA in situ) PMID:21267068
- Rab28 (RAB28, member RAS oncogene family): (TS23, RNA in situ) PMID:21267068
- Rasl11b (RAS-like, family 11, member B): (TS23, RNA in situ) PMID:21267068
- Rhpn1 (rhophilin, Rho GTPase binding protein 1): (TS23, RNA in situ) PMID:21267068
- Sall1 (spalt like transcription factor 1): (TS23, RNA in situ) PMID:21267068
- Sema3d (sema domain, immunoglobulin domain (Ig), short basic domain, secreted, (semaphorin) 3D): (TS23, RNA in situ) PMID:21267068
- Sema6a (sema domain, transmembrane domain (TM), and cytoplasmic domain, (semaphorin) 6A): (TS23, RNA in situ) PMID:21267068
- Smagp (small cell adhesion glycoprotein): (TS23, RNA in situ) PMID:21267068
- Sned1 (sushi, nidogen and EGF-like domains 1): (TS23, RNA in situ) PMID:21267068
- Sox9 (SRY (sex determining region Y)-box 9): (TS20, RNA in situ) PMID:24726282; (TS23, RNA in situ) PMID:21267068
- Spats2l (spermatogenesis associated, serine-rich 2-like): (TS23, RNA in situ) PMID:21267068
- Tcp11l2 (t-complex 11 (mouse) like 2): (TS23, RNA in situ) PMID:21267068
- Thsd7a (thrombospondin, type I, domain containing 7A): (TS23, RNA in situ) PMID:21267068
- Tnc (tenascin C): (TS23, RNA in situ) PMID:21267068
- Tns2 (tensin 2): (TS23, RNA in situ) PMID:21267068
- Tns3 (tensin 3): (TS23, RNA in situ) PMID:21267068
- Trps1 (transcriptional repressor GATA binding 1): (TS23, RNA in situ) PMID:21267068
- Utrn (utrophin): (TS23, RNA in situ) PMID:21267068

Further genes annotated to more specific terms (3):
Gli1, Rara, Mir140
